GO term: dimethylglycine dehydrogenase activity
Species: Gallus gallus
Database: Gene Ontology annotations
Description: Catalysis of the reaction: N,N-dimethylglycine + electron-transfer flavoprotein + H2O = sarcosine + formaldehyde + reduced electron-transfer flavoprotein.
Identifier: GO:0047865
Parent terms: is a oxidoreductase activity, acting on the CH-NH group of donors, flavin as acceptor
Aspect: molecular function
Evidence codes: IBA biological aspect of ancestor; IEA electronic annotation

Genes annotated directly (1):
- DMGDH (dimethylglycine dehydrogenase): enables, IEA; IBA
